Organism: Homo sapiens
Source: miEAA, miRBase Seed family mature

microRNAs (1):
hsa-miR-4667-3p

microRNA set: CCCUCCU
